Gene list: ntrk1
Organism: Homo sapiens
Source: Harmonizome dataset GeneRIF Biological Term Annotations
Set type: biological term
Association: gene-biological term associations from literature-supported statements describing functions of genes
Measurement: association by literature curation
neurotrophic tyrosine kinase, receptor, type 1. This gene encodes a member of the neurotrophic tyrosine kinase receptor (NTKR) family. This kinase is a membrane-bound receptor that, upon neurotrophin binding, phosphorylates itself and members of the MAPK pathway. The presence of this kinase leads to cell differentiation and may play a role in specifying sensory neuron subtypes. Mutations in this gene have been associated with congenital insensitivity to pain, anhidrosis, self-mutilating behavior, mental retardation and cancer. Alternate transcriptional splice variants of this gene have been found, but only three have been characterized to date. [provided by RefSeq, Jul 2008] (NCBI Entrez Gene Database, 4914)

Genes (2):
NTRK1, PKLR
